Organism: Arabidopsis thaliana
Source: miEAA, NPInter mature

microRNAs (1):
- ath-miR5997

microRNA set: AT1G33170
